# Adenomatous polyp of colon

Organism: Homo sapiens
Source: DisGeNET, all sources
Class: Neoplastic Process

Score below 0.1, mostly text-mined (7):
- ALOX5 (arachidonate 5-lipoxygenase)
- APC (APC regulator of Wnt signaling pathway)
- ODC1 (ornithine decarboxylase 1)
- PLA2G2A (phospholipase A2 group IIA)
- PLA2G5 (phospholipase A2 group V)
- TAS2R38 (taste 2 receptor member 38)
- HDAC3 (histone deacetylase 3)

UMLS: C0850572
